# nuclear polyadenylation-dependent snRNA catabolic process

Organism: Rattus norvegicus
Source: Gene Ontology annotations
Aspect: biological process
Evidence codes: IBA biological aspect of ancestor

The chemical reactions and pathways occurring in the nucleus and resulting in the breakdown of a small nuclear RNA (snRNA) molecule, initiated by the enzymatic addition of a sequence of adenylyl residues (polyadenylation) at the 3' end the target snRNA.

Genes annotated directly (2):
- Exosc10 (exosome component 10): involved in, IBA
- Zcchc7 (zinc finger CCHC-type containing 7): involved in, IBA

Identifier: GO:0071037
Parent terms: is a snRNA catabolic process; is a nuclear RNA surveillance
